GO term: pyruvate decarboxylation to acetyl-CoA
Species: Schizosaccharomyces pombe
Database: Gene Ontology annotations
Description: The chemical reactions and pathways resulting in the formation of acetyl-CoA from pyruvate.  In most organisms, this pathway links glycolysis to the TCA cycle, by a series of three reactions carried out by a multisubunit complex called the 'pyruvate dehydrogenase complex', even though pyruvate dehydrogenase activity describes only one of those reactions. The combination of the three reactions can be summarized as: pyruvate + coenzyme A + NAD+ -> acetyl-CoA + CO2 + NADH.
Identifier: GO:0006086
Synonyms: acetyl-CoA anabolism from pyruvate; acetyl-CoA biosynthetic process from pyruvate; acetyl-CoA formation from pyruvate; acetyl-CoA synthesis from pyruvate; oxidative decarboxylation of pyruvate; pyruvate dehydrogenase pathway
Parent terms: is a acetyl-CoA biosynthetic process; is a pyruvate metabolic process; part of aerobic respiration
Aspect: biological process
Evidence codes: IBA biological aspect of ancestor; IC inferred by curator; IEA electronic annotation; IMP mutant phenotype; ISO sequence orthology

Genes annotated directly (7):
- dld1 (dihydrolipoamide dehydrogenase Dld1): involved in, ISO
- lat1 (dihydrolipoamide S-acetyltransferase E2 Lat1): involved in, IEA; IBA
- pda1 (pyruvate dehydrogenase e1 component alpha subunit Pda1): involved in, IEA; IBA
- pdb1 (pyruvate dehydrogenase e1 component beta subunit Pdb1): involved in, IMP PMID:7828917; IMP PMID:7851743; IEA; IBA
- pdx1 (pyruvate dehydrogenase Pdx1): involved in, IEA; IBA
- pkp1: involved in, IC
- SPOM_SPAC10F6.17C (bifunctional phosphoprotein phospatase/): involved in, IC
